Organism: Caenorhabditis elegans
Source: Gene Ontology annotations
Aspect: cellular component
Evidence codes: IBA biological aspect of ancestor; IDA direct assay; IEA electronic annotation; IMP mutant phenotype; ISS sequence or structural similarity; NAS non-traceable author statement

Genes annotated directly (24):
- ima-1 (Importin subunit alpha-1): part of, IMP PMID:11311162
- ima-2 (Importin subunit alpha-2): part of, ISS PMID:11311162
- ima-3 (Importin subunit alpha-3): part of, IMP PMID:11311162
- mel-28 (Protein mel-28): part of, IDA (existence overlaps mitotic interphase) PMID:16950114; IMP (existence overlaps mitotic interphase) PMID:22238360; IEA
- npp-10: part of, IDA PMID:12937276; NAS PMID:20335358; IMP (existence overlaps mitotic interphase) PMID:22238360; IEA
- npp-12 (BIG2 domain-containing protein): part of, IDA PMID:14517331; IBA
- npp-13: part of, IEA; IBA
- npp-14: part of, IBA; IEA
- npp-15: part of, IDA PMID:19167330; IMP (existence overlaps mitotic interphase) PMID:22238360; IEA
- npp-16: part of, IDA PMID:24011592; IBA; IEA
- npp-19 (Nucleoporin NUP35): part of, IDA PMID:12937276; IEA
- npp-2: part of, IMP (existence overlaps mitotic interphase) PMID:22238360; IEA
- npp-20 (Protein SEC13 homolog): part of, IDA PMID:12937276; IEA
- npp-22 (Nucleoporin ndc-1): part of, IDA PMID:16702233; IEA
- npp-23 (WD_REPEATS_REGION domain-containing protein): part of, IMP (existence overlaps mitotic interphase) PMID:22238360
- npp-5: part of, IDA PMID:12937276; IMP PMID:22238360; IEA
- npp-6 (NUP160 middle TPR domain-containing protein): part of, IBA; IEA
- npp-7 (RanBP2-type domain-containing protein): part of, IDA PMID:12937276; IDA PMID:19167330; IBA
- npp-8 (Nucleoporin Nup133/Nup155-like C-terminal domain-containing protein;Nucleoporin Nup133/Nup155-like N-terminal domain-containing protein;Nucleoporin_N domain-containing protein): part of, IDA PMID:12937276; IEA
- npp-9: part of, IDA PMID:20223759; IBA
- nxf-1: part of, IDA PMID:20223759
- rae-1 (mRNA export factor rae-1): part of, IBA; IEA
- sir-2.4 (NAD-dependent protein deacetylase sir-2.4): part of, IDA PMID:24013546
- Y75B8A.6 (CXXC-type domain-containing protein): part of, IEA; IBA

Genes annotated directly: part of, IBA (7):
- ran-1
- ran-5 (RanBD1 domain-containing protein)
- Y69A2AR.16 (Exportin-4)
- xpo-3 (Exportin-T)
- npp-21 (TPR_MLP1_2 domain-containing protein)
- T16G12.6 (Exportin-T)
- xpo-7 (Exportin-7)

Genes annotated directly: part of, IEA (7):
npp-1, npp-11, npp-18, npp-24, npp-3, npp-4, T01C3.2

Further genes annotated to more specific terms (2):
nxt-1, ran-4

GO term: nuclear pore
A protein complex providing a discrete opening in the nuclear envelope of a eukaryotic cell, where the inner and outer nuclear membranes are joined.
Identifier: GO:0005643
Synonyms: NPC; nuclear pore complex; nucleopore
Parent terms: is a nuclear protein-containing complex; part of nuclear envelope
Child terms with annotated genes: nuclear pore outer ring (6); nuclear pore inner ring (2); nuclear pore central transport channel (6); nuclear pore cytoplasmic filaments (1); nuclear pore nuclear basket (1); nuclear pore transmembrane ring (1)
